# chondrocyte

Organism: Danio rerio
Source: ZFIN single-gene phenotypes, by affected structure or process
Aspect: zebrafish anatomy

Polymorphic cell that form cartilage.

Genes whose perturbation gives this phenotype (57):
- atg13 (ATG13 autophagy related 13 homolog (S. cerevisiae)): (exocytic vesicle decreased amount) atg13<fci500/fci500> ZDB-PUB-211029-5
- chd7 (chromodomain helicase DNA binding protein 7): (decreased distribution) chd7<iaf17/iaf17> ZDB-PUB-240314-5
- chrna1 (cholinergic receptor nicotinic alpha 1 subunit): (stacked) chrna1<b107/b107> ZDB-PUB-120815-3
- chst11 (carbohydrate sulfotransferase 11): (nucleus increased amount) ia15Tg; y1Tg + MO1-chst11 ZDB-PUB-180315-8; (decreased amount) y1Tg + MO1-chst11 ZDB-PUB-180315-8
- cnbpa (CCHC-type zinc finger, nucleic acid binding protein a): (morphology) WT + MO2-cnbpa ZDB-PUB-111027-14; (morphology) WT + MO1-cnbpa ZDB-PUB-111027-14
- col11a2 (collagen, type XI, alpha 2): (disorganized) WT + MO1-col11a2 ZDB-PUB-090731-13
- coro1ca (coronin 1Ca): (mislocalised) hu5910Tg + MO1-coro1ca ZDB-PUB-140731-3
- creb3l2 (cAMP responsive element binding protein 3 like 2): (endoplasmic reticulum distended) creb3l2<m662/m662> (AB) ZDB-PUB-110713-27
- ctsk (cathepsin K): (nucleus decreased amount) ia15Tg; y1Tg + MO1-ctsk ZDB-PUB-180315-8
- eif2ak3 (eukaryotic translation initiation factor 2 alpha kinase 3): (extracellular matrix composition) pek<td14/td14> ZDB-PUB-970210-30
- ext2 (exostosin glycosyltransferase 2): (morphology) ext2<to273b/to273b> ZDB-PUB-080728-16; (circular) ext2<to273b/to273b> ZDB-PUB-110110-31
- extl3 (exostosin like glycosyltransferase 3): (shape) extl3<te242/te242> ZDB-PUB-970210-36; (shape) extl3<tm317c/tm317c> ZDB-PUB-970210-36; (shape) extl3<tw24/tw24> ZDB-PUB-970210-36; 5 more
- fgfr3 (fibroblast growth factor receptor 3): (collagen network disorganized) fgfr3<zf3389/zf3389> (AB) ZDB-PUB-200710-20; (collagen network disorganized) fgfr3<zf3388/zf3388> (AB) ZDB-PUB-200710-20
- fis1 (fission, mitochondrial 1): (apoptotic) WT + MO2-fis1 ZDB-PUB-160809-10; (apoptotic) WT + MO1-fis1 ZDB-PUB-160809-10
- gdf6a (growth differentiation factor 6a): (decreased amount) gdf6a<s327/s327> ZDB-PUB-191226-14
- get: (extracellular matrix composition) get<ty111/ty111> ZDB-PUB-970210-30; (extracellular matrix composition) get<ti240/ti240> ZDB-PUB-970210-30
- gnptab (N-acetylglucosamine-1-phosphate transferase subunits alpha and beta): (nucleus mislocalised) y1Tg + MO1-gnptab ZDB-PUB-150926-4; (nucleus increased amount) y1Tg + MO1-gnptab ZDB-PUB-150926-4; (extracellular space mislocalised) y1Tg + MO1-gnptab ZDB-PUB-150926-4; 2 more
- gpc4 (glypican 4): (microtubule organizing center disorganized) gpc4<hi1688Tg/hi1688Tg>; ir937Tg ZDB-PUB-161203-3
- hen: (extracellular matrix composition) hen<tq251f/tq251f> ZDB-PUB-970210-30; (extracellular matrix composition) hen<tu248/tu248> ZDB-PUB-970210-30; (extracellular matrix composition) hen<tt209b/tt209b> ZDB-PUB-970210-30
- hspg2 (heparan sulfate proteoglycan 2): (decreased amount) co26Tg + MO4-hspg2 ZDB-PUB-210309-5; (increased amount) co26Tg + MO4-hspg2 ZDB-PUB-210309-5; (decreased amount) zf678Tg + MO4-hspg2 ZDB-PUB-210309-5
- kif5ba (kinesin family member 5B, a): (extracellular matrix spatial pattern) kif5ba<ae12/ae12> ZDB-PUB-170718-1; (secretion decreased occurrence) kif5ba<ae12/ae12>; ba2Tg ZDB-PUB-170718-1; (endoplasmic reticulum position) kif5ba<ae12/ae12> ZDB-PUB-170718-1; 2 more
- kmt2d (lysine methyltransferase 2D): (myosin II filament position) WT + MO5-kmt2d ZDB-PUB-150819-11; (filamentous actin position) WT + MO5-kmt2d ZDB-PUB-150819-11
- matn1 (matrilin 1): (endoplasmic reticulum lumen distended) WT + MO3-matn1 ZDB-PUB-140123-12; (endoplasmic reticulum increased size) WT + MO3-matn1 ZDB-PUB-140123-12; (endoplasmic reticulum disorganized) WT + MO3-matn1 ZDB-PUB-140123-12
- mecom (MDS1 and EVI1 complex locus): (nucleus increased amount) mecom<co1005/co1005>; ba2Tg/ba2Tg ZDB-PUB-220225-2
- mia3 (MIA SH3 domain ER export factor 3): (endoplasmic reticulum distended) mia3<mw92/mw92> ZDB-PUB-210114-16
- pheta1 (PH domain containing endocytic trafficking adaptor 1): (axis elongation disrupted) pheta1<vt2/vt2> ZDB-PUB-200403-16
- pheta2 (PH domain containing endocytic trafficking adaptor 2): (axis elongation disrupted) pheta2<vt3/vt3> ZDB-PUB-200403-16
- pmm2 (phosphomannomutase 2): (nucleus displaced to chondrocyte membrane) pmm2<sa10150/sa10150> ZDB-PUB-211117-6; (spatial pattern) pmm2<sa10150/sa10150> ZDB-PUB-211117-6; (regulation of establishment of planar polarity decreased process quality) pmm2<sa10150/sa10150> ZDB-PUB-211117-6
- prdm16 (PR domain containing 16): (nucleus decreased amount) prdm16<co1006/co1006>; ba2Tg/ba2Tg ZDB-PUB-220225-2
- psmb1 (proteasome 20S subunit beta 1): (cell death increased occurrence) psmb1<hi2939Tg/hi2939Tg> ZDB-PUB-240823-2; (extracellular matrix decreased amount) psmb1<hi2939Tg/hi2939Tg>; zf393Tg ZDB-PUB-240823-2; (disorganized) psmb1<hi2939Tg/hi2939Tg> ZDB-PUB-240823-2
- rgp1 (GP1 homolog, RAB6A GEF complex partner 1): (endolysosome accumulation chondrocyte collagen type II trimer) rgp1<vmc6/vmc6>; vmc7Tg (AB) ZDB-PUB-230228-32; (apoptotic process increased process quality) rgp1<vmc4/vmc4>; vmc7Tg (AB) ZDB-PUB-230228-32; (extracellular space decreased distribution) rgp1<vmc4/vmc4>; vmc7Tg (AB) ZDB-PUB-230228-32; 17 more
- ric1 (RIC1 homolog, RAB6A GEF complex partner 1): (Collagen increased amount) ric1<m715/m715>; nu12Tg (AB) ZDB-PUB-200115-5; (extracellular matrix organization disrupted) ric1<m713/m713> (AB) ZDB-PUB-200115-5; (vacuole increased size) ric1<m713/m713> (AB) ZDB-PUB-200115-5; 9 more
- scfd1 (sec1 family domain containing 1): (vesicle mislocalised) scfd1<nju201Gt/nju201Gt> ZDB-PUB-161117-1
- sec13 (SEC13 homolog, nuclear pore and COPII coat complex component): (extracellular matrix decreased mass density) sec13<sq198/sq198> (AB) ZDB-PUB-120529-7; (vacuole increased accumulation chondrocyte cytoplasm) sec13<sq198/sq198> (AB) ZDB-PUB-120529-7; (disorganized) sec13<sq198/sq198> (AB) ZDB-PUB-120529-7; 2 more
- sec23a (Sec23 homolog A, coat complex II component): (protein targeting process quality) sec23a<m299/m299> (AB) ZDB-PUB-171122-13; (Collagen spatial pattern) sec23a<m299/m299> (AB) ZDB-PUB-171122-13
- sec24d (SEC24 homolog D, COPII coat complex component): (endoplasmic reticulum lumen swollen) sec24d<m494/m494> (AB) ZDB-PUB-100511-10; (Golgi apparatus decreased size) sec24d<m494/m494> (AB) ZDB-PUB-100511-10; (Golgi apparatus disorganized) sec24d<m494/m494> (AB) ZDB-PUB-100511-10; 5 more
- sec31a (SEC31 homolog A, COPII coat complex component): (endoplasmic reticulum morphology) AB + MO1-sec31a ZDB-PUB-120529-7
- sec61a1a (SEC61 translocon subunit alpha 1a): (endoplasmic reticulum decreased volume) sec61a1a<c163/c163> (AB) ZDB-PUB-111011-18
- slc35b2 (solute carrier family 35 member B2): (attached to chondrocyte) slc35b2<to216z/to216z> ZDB-PUB-110110-31; (plasma membrane undulate) slc35b2<to216z/to216z> ZDB-PUB-110110-31; (morphology) slc35b2<to14mx/to14mx> ZDB-PUB-080728-16; 3 more
- smo (smoothened, frizzled class receptor): (absent) smo<b577/b577> ZDB-PUB-160411-1
- sox9a (SRY-box transcription factor 9a): (disorganized) sox9a<hi1134Tg> ZDB-PUB-050209-1
- tmem165 (transmembrane protein 165): (decreased amount) y1Tg/+ + MO2-tmem165 (AB) ZDB-PUB-150123-8
- ube2ib (ubiquitin-conjugating enzyme E2Ib): (increased size) WT + MO1-ube2ib ZDB-PUB-061020-39
- unm_td207: (structure) unm_td207<td207/td207> ZDB-PUB-970210-30
- unm_th05d: (structure) unm_th05d<th05d/th05d> ZDB-PUB-970210-30
- unm_ti236: (extracellular matrix composition) unm_ti236<ti236/ti236> ZDB-PUB-970210-30
- unm_tl205: (structure) unm_tl205<tl205/tl205> ZDB-PUB-970210-30
- unm_to119e: (extracellular matrix composition) unm_to119e<to119e/to119e> ZDB-PUB-970210-30
- unm_tu259: (structure) unm_tu259<tu259/tu259> ZDB-PUB-970210-30
- unm_tv42b: (extracellular matrix composition) unm_tv42b<tv42b/tv42b> ZDB-PUB-970210-30
- unm_ty118a: (extracellular matrix composition) unm_ty118a<ty118a/ty118a> ZDB-PUB-970210-30
- unm_ty22e: (extracellular matrix composition) unm_ty22e<ty22e/ty22e> ZDB-PUB-970210-30
- uxs1 (UDP-glucuronate decarboxylase 1): (cell projection membrane absent) uxs1<hi954Tg/hi954Tg> ZDB-PUB-110110-31; (extracellular matrix condensed) uxs1<hi954Tg/hi954Tg>; y1Tg ZDB-PUB-120809-5; (morphology) uxs1<hi954Tg/hi954Tg> ZDB-PUB-110110-31; 5 more
- wls (Wnt ligand secretion mediator): (microtubule organizing center disorganized) wls<c186/c186>; ir937Tg ZDB-PUB-161203-3
- wnt5b (wingless-type MMTV integration site family, member 5b): (microtubule organizing center disorganized) wnt5b<hi2735bTg/hi2735bTg>; ir937Tg ZDB-PUB-161203-3
- wnt9a (wingless-type MMTV integration site family, member 9A): (microtubule organizing center disorganized) wnt9a<zf754/zf754>; ir937Tg ZDB-PUB-161203-3
- wrn (WRN RecQ like helicase): (decreased amount) wrn<sa34829/sa34829> ZDB-PUB-220920-33

Further genes annotated to more specific terms (1):
xylt1

Identifier: ZFA:0009084
Synonyms: chondrocytes
Parent terms: is a GAG secreting cell; is a collagen secreting cell; part of cartilage element
Child terms with annotated genes: hypertrophic chondrocyte (1)
